Regulon: ERF3 binding targets
Species: Arabidopsis thaliana
Database: Plant Cistrome DAP-seq (O'Malley et al. 2016)
Family: AP2EREBP
Product: ethylene responsive element binding factor 3
GEO sample: GSM1925098
Assay: DAP-seq on PCR-amplified, unmethylated leaf genomic DNA
Peaks: 2955
Target rule: peak summit from 1,000 bp upstream to 200 bp downstream of the gene start

Genes with a peak near their start (1055):
GDU1, MED22B, NUDX25, AT5G41980, AT4G03460, TET13, AT1G62970, AT3G58660, PSAH2, AT5G62930, AT4G26310, GA3OX4, AT3G58610, ARR6, AT-HF, SEC15B, AT1G01760, AT1G30890, NDP1, SIB1, NOXY2, AT2G19630, BT1, AT2G31920, SOX,
KRP6, AT5G20370, AT5G67010, AT5G55580, AT3G12345, AT5G43420, MRPL11, AT3G47890, AT4G29410, SIGF, AT1G64618, AT1G20290, AT3G28330, AT5G06330, AT2G02061, WRKY35, AT1G04778, AT1G16650, AT5G64710, AT4G16215, AT3G10680, AT5G24593, XTH12, AT1G15810, AT4G30680,
AT1G79520, AT1G14780, AT2G02570, AT1G14225, AT5G24000, AT2G39300, PAL2, AT2G19180, AT1G05780, PDS1, AT1G03810, AT2G45161, AT5G67170, PLA-I{beta]2, pde191, AT3G02740, AT3G31068, AT2G28600, AT1G07500, AT5G20740, AT5G09560, AT5G55855, AT3G48490, AT2G14830, AT3G26700,
AT3G47380, AT2G04090, GSL1, NTMC2T5.1, AT3G01820, AT4G02820, E2F3, AT1G11930, AT3G09980, TOM40, AT1G77550, LON3, AT1G02965, PEX19-2, AT5G40645, AT5G11620, AT1G78910, AT2G21195, AT3G18190, AT1G63980, AT1G51645, PME2, ELF9, AT3G06390, AT3G52105,
TMM, SIP2, AT1G04445, AT1G50920, AT1G35220, AT4G35850, ASA2, AT4G05090, CLE40, AT2G46308, AT1G73050, AT1G51570, PERK14, AT1G77420, AT5G19900, PDLP7, AT3G05540, AT4G01400, AT3G41762, PP2-B11, AT2G16510, RBP45A, AT5G02615, ATZW10, AT1G47497,
AT1G06340, TIP, emb1473, AT4G02655, AT5G47690, AT2G35040, AT4G17540, AT2G10608, NTRB, AT1G32172, AT3G48620, AT1G08710, ABCB1, AT3G19440, AT5G64540, TIM44-1, AT1G18270, LST8-1, AT3G09480, PP2-A1, PRMT10, TET15, AT3G55690, PME38, AT4G11655,
AT2G45460, AT2G15610, AT2G47530, NIC2, AT5G05370, RPE, SK20, AT4G13720, AT4G38030, ATPC2, SPL2, UNE10, ERF11, AT1G55880, AT4G22350, FBA4, AT5G26262, AT5G48590, AT5G61412, AT4G16748, LPA3, scpl35, AT5G54970, AT5G58480, AT2G01020,
AT5G62650, AT1G55890, AT3G61825, AT1G44920, AT2G44255, AT1G52390, AT3G11960, OTP43, BGLU46, CKB1, ABCB12, AT3G60410, CKX3, AT4G18465, AT2G13440, AT5G40970, AT3G03130, AT3G10986, AT1G48200, AT1G52220, AT5G22870, AT3G24040, AT1G51370, AT3G05937, ENODL16,
BPS2, NAC032, AT1G08280, AT4G06490, AT2G37820, AT5G03350, AT1G80060, AT5G42280, LTP, AT1G68500, AT5G16340, AHG2, GIK, NUDT22, NAP12, AT4G38040, AT5G07152, AT4G08330, AT2G32160, 2-Cys Prx B, AT2G41130, AT1G44224, AT3G52470, AT1G56500, AT3G63400,
AT1G02620, AT1G27880, AT5G06280, BSK1, AT2G34970, AT5G08250, PEX13, AT2G23390, AT3G55580, AT1G20110, AT4G22240, AT5G09830, ORP1A, AT2G21385, ORC6, AT3G61389, UCP3, AT3G01430, TRXF1, AT1G27135, AT1G77570, AT5G56075, SQE2, FRO3, AT1G31835,
AT2G39160, RALFL25, CYP71B9, LEA4-5, IAGLU, IMD2, AT5G14720, SIRANBP, AT1G34150, AFH14, AT5G04160, AT3G50751, AT5G55610, AT2G25800, AT3G54366, AT3G07910, AT5G46390, PAB7, SK13, AT2G48080, HLS1, AT5G28750, AT3G45490, AT4G32110, AT1G73550,
SOUL-1, HSF1, AT1G80040, ATERDJ3A, AT3G51570, AT3G01720, AT1G32920, AT3G61010, TOM22-V, PLDP2, AT5G03944, CalS7, NPX1, ZFP5, TOC159, SPPL5, AT2G35540, LSU3, AT5G02090, AT2G01010, AT2G31410, PNC1, AT3G23940, PCR1, AT4G39240,
AT5G66860, AT1G44780, AT3G02645, CEJ1, AT2G41120, AMT1;3, MGT4, AT5G27510, AT2G35410, AT5G38370, KEA2, LRX3, GPP1, AT1G59710, XT1, AT5G25990, ROPGEF12, AT3G12420, AT4G00590, AT3G13225, PSB27, GlcNAc1pUT1, AT1G50910, CPSF73-II, ALKBH2,
AT1G52320, PP2-B10, TLP7, GCL2, AT2G23110, AT3G54363, AT2G17705, AT2G45620, AT2G01023, NF-YA6, PPa6, AT3G18230, AT1G12030, AT2G35050, AT3G09060, RBL1, LCBK2, AT4G10950, AT2G45315, AT5G50860, AT3G45770, CYP71A19, RIN1, LTPG1, LSF1,
SDH2-2, AT4G13710, HRD, AT5G46730, AT1G69460, AT1G74330, AT5G01910, AT5G11230, SHA, EXP3, GLDH, AT5G25450, AT2G01021, cPT4, FADA, HVA22K, AT3G22070, NSL1, AT3G20820, AT1G80831, AT5G10340, CLPB3, AT2G38240, AT2G33550, AT2G17850,
PYL13, XTH8, AT1G55000, AT2G30220, AT5G10700, AT1G55205, AT1G15240, AT1G64620, AT5G45700, EMB2421, AT1G11220, NTRA, AT2G33847, TAR1, AT2G20920, AT1G77540, TAFII21, AT4G31830, NAC070, RPT6A, AT5G61865, MSH4, AT3G49200, AT3G25270, AT3G61930,
AT5G59960, ILP1, AT1G14470, ERF10, AT3G42660, AT5G05550, AT5G15060, AT4G09649, GEA6, AT5G67020, AT5G18180, AT2G37660, MRH2, AT5G19570, AT3G01860, AT3G02430, AT1G34300, FKBP15-2, AT5G15070, AT1G72790, AT5G26330, AT1G71850, AT5G55040, AT4G11450, PYL7,
AT2G43260, AT1G29030, CAT5, AT2G08986, AT1G11540, AT3G27416, AT4G12240, AT3G49490, ERL1, NRAMP3, UPP, AT2G47960, ROD1, AT3G08960, RFNR1, AAP3, AT2G24060, AT3G09630, AT2G24395, MAPKKK18, AT3G44400, ERF71, AT3G15200, SYN1, AT3G08630,
AT5G64541, AT5G16235, SMO2-2, MDAR6, AT2G21690, sks5, AT5G63690, AT4G15610, AT5G26840, EMB2219, AT1G75890, GEM, AT4G25410, AT5G14790, AT3G02790, AT2G34530, FRL2, AT2G21130, AT3G59300, AT3G13740, AT5G64320, RSW10, NEK3, AT3G02530, ATPQ,
FLA17, CCS, AT1G27590, HIT1, CBSX4, DHS1, AT3G62870, SCAMP5, AT1G73560, PIPK10, AT2G13422, EIF4B1, AT2G46915, AT1G55950, AT4G01040, AT3G50790, EXPA9, AT2G44290, AT3G46800, ATS2, AT1G31840, SHW1, CSLB01, AT2G21190, AT5G08720,
AT5G14860, VPS35C, ISPF, RAB1C, AT5G25600, ATPD, AT1G65080, AT1G02370, AT4G30630, AT2G28460, AT3G61560, AT1G62730, AT3G07620, PHB3, DDB2, AT3G19508, AT3G26580, AT4G28564, PIF3, AT3G26720, AT1G51990, PCK2, AT3G50270, AT5G08770, AT1G28570,
MIR447a, AT3G25060, AT2G31018, AT1G78760, Phox4, AT5G26890, PRF5, AT5G27990, AT1G66820, AGO1, AT1G08900, PFC1, AT1G26100, AT4G36580, AT2G23100, EC1.5, AT5G42092, XXT3, AT3G19990, AT3G01850, PME3, AT1G32420, RAP2.9, OFP12, AT1G72270,
AT1G24310, AT3G44830, ABCB20, TED3, AT4G39700, PDE312, AT5G48710, AT1G64107, AT1G55152, AT5G40660, AT3G11950, AT3G52790, AT5G22340, AT2G16365, UMAMIT1, PRS3, AT1G50510, PRF1, WUS, NTRC, TGA4, SFC, HXK3, ATVPS33, CDC48C,
NDL1, AT1G71490, AT1G20300, AT1G02890, AT5G11310, AT3G02420, SUS2, AT5G65340, AT3G45880, bZIP16, AT5G13200, RLP45, STT3A, RPSAb, EXO84B, AT5G63380, AT4G01328, AT4G09587, AT5G57570, AT4G15940, AT4G02370, AT-IE, TCP8, AT5G40670, AT3G01340,
AT1G49650, AT1G49500, AT3G24506, WRKY7, AT3G11560, AT4G02725, AT5G06110, DIN11, AT4G31000, AT5G39020, TT4, RABH1a, PAP9, AT1G79075, AT3G22410, AT3G51450, AT1G74240, AT2G28990, AT2G40820, AT4G07950, AT4G20080, AT1G21070, AT3G17460, AT5G27370, UDG4,
AT3G27420, CPK16, ICK1, AT5G60548, AT1G20370, AT4G04925, PQL3, AT2G24410, GILP, AT5G08540, WTF1, NHL3, AT5G21100, SAHH2, LSU1, EDA9, AT-HSFA5, CRY3, AT1G74730, AT5G44540, AT5G25440, AT5G46380, AAE14, AT3G58600, DEP,
AT1G31870, AT3G61790, ZFP10, AT4G20290, AT5G65570, LHT7, CIPK7, AT2G40450, GTE8, AT5G58490, AT5G49555, AT1G06840, TLP2, AT4G24880, ENO1, AT5G56070, AT5G65180, AT1G15730, AT1G57770, AT3G63020, AT1G47900, AT3G32940, AT5G43960, AT2G21700, AT3G61670,
ASHR2, NF-YC7, COR15A, AT1G77480, AT2G38330, AT1G78990, NAC015, AT2G02400, SNRK2.4, AUG7, AT1G73570, AT5G19370, AT1G02710, AT5G22150, AGL93, RPT4A, U11/U12-31K, AT1G01870, AT3G50880, AT1G52750, AT5G10710, AT1G78995, TRM25, AT2G03250, AT3G01740,
AT3G04490, LBD4, AT5G38212, AT5G04440, AT1G80960, MAP2A, AT2G42650, AT1G13380, AT5G27460, AT2G33180, AT3G29300, AT4G18460, AT5G64730, AT3G10530, YLMG2, NCED3, EPS1, AT5G17630, KAT3, PAP23, HSFA1E, HEB1, AT3G23460, AT1G44414, AT1G61920,
AT3G07250, AT5G04170, PFN2, AT3G01630, CHX18, AT4G29310, AT3G24508, ENODL17, CRR4, AT4G21065, AT1G65230, AAP8, IPP2, ABCG34, AT3G52610, AT3G27330, AT5G41750, AT3G58440, AT2G06000, ADT2, AT2G01480, AT1G06002, AT1G19230, AT5G14011, AT3G52730,
AT1G32780, AT5G16960, AT1G23390, AT3G57210, AT5G34869, AT1G09490, SK2, HCA2, UNE18, HKL1, AT5G27470, ABO5, AT5G43245, RIE1, AT4G09690, AT1G74929, AT5G66240, TMN1, RBL7, AT3G01830, AT5G44760, AT3G60200, MBD12, AT3G58140, AT2G44130,
PP2-B1, AT5G22140, PSAD-2, AT5G61495, AT5G19300, AT1G67470, TET12, AT2G36480, RHD1, AT2G41640, AT3G11591, AT1G79915, AT1G44125, AT5G19050, LBD11, AT5G38197, AT1G52325, UGE2, AT1G79070, AT3G10526, AT1G16840, AT1G69470, AT1G54930, AT3G51560, STN8,
MIF3, AT1G01250, AT5G38980, FAD5, PP2-A15, AT5G54870, RHA3A, AT4G17760, RIC7, AT1G13610, AT5G55060, AT3G58110, SDN2, COAD, TIP3;1, B73, AT5G55100, HA5, SECE1, AT3G08880, AT2G21237, AT3G54470, AT1G29760, TPS11, AGP20,
AT1G71370, AT2G46290, HAG1, AT5G62200, TIL1, AT5G27980, AT4G39530, AT5G62080, AT1G53325, AT5G65560, WRKY24, DL1D, AT2G04100, AT1G15150, AT5G17070, NRAMP1, AT5G13920, AT2G18876, AT4G03950, FHIT, AT2G02370, AT3G22980, AT3G62620, AT1G11640, PFK5,
PEX5, CXIP4, AT5G08780, AT1G51580, AT1G20310, TMN7, DHNAT2, NAP7, AT3G24510, TRM10, AT3G27340, AT5G59770, emb1379, AT5G04970, AT3G41761, AT3G58795, COL5, PDIL5-1, AT1G06880, AT2G41225, WRKY38, AT3G01620, CYP709B2, MAA3, SPPL4,
TH1, AT3G62710, AT3G54510, MBD8, AT5G60460, AT5G17560, EMB2769, AT3G03290, AT1G65070, AT1G54680, AT2G26160, MBD4, TAPX, AT5G67411, AT3G19630, AT4G25070, AT2G25760, AT3G61390, AT3G24600, AT1G56180, AT5G14850, AT1G80325, AT1G44770, MDAR1, AT3G60960,
AT3G41768, AT5G03660, AT1G30880, AT3G17410, BEH1, AT1G79870, FRI, CYP71B21, AT3G44704, AT1G28140, AT3G17152, NRT1.1, AT3G26130, IMS1, AT3G29305, AT3G04650, DI21, XXT4, AT2G02410, AT1G13390, AT3G54630, AT1G51172, AT3G48800, Tic20-I, AT3G48810,
PDC2, AT3G10030, EXPA8, WEE1, AT1G02330, AT5G44310, AT1G15230, AT3G59068, CYCA3;2, AT4G36750, RH36, ETFBETA, ACR11, AT1G04930, AT5G06043, CSP3, AT1G27050, LACS6, AT3G05570, AT2G23820, ENODL15, AT3G01060, AT3G18310, AT2G46900, AT1G11630,
MSL6, AT4G11870, AT3G58760, AT4G29030, AT3G01920, AT2G15630, KDTA, AT1G71180, AT1G48210, AT5G62370, AT2G01720, HIT3, WRKY58, DEL1, AT5G06120, AT3G56020, AT5G24500, AT1G15130, AT4G09630, AT2G32600, FAS2, AT3G15290, AT1G73110, AT1G34580, AT1G07476,
ABCG32, AT1G53330, AT2G07981, TT5, AT3G03456, PDCB1, ATBET12, AT5G16860, AT3G05545, AT1G18940, AT3G52765, SKIP4, AT4G29415, AT1G08270, AT2G16710, FTRA1, EMB3143, AT1G34315, AT2G04790, EMB2771, AT3G08640, AT3G57220, LOH1, AT5G40960, PTP1,
AT2G17710, AT4G01410, DEX1, AT4G35730, AT5G03460, AT1G60380, AT1G34630, AT5G47090, AT5G65615, ZIP3, AT1G04945, DRS1, AT5G49560, AT2G47250, AT1G11940, ACI1, AT5G51770, AT4G35725, UPL1, AT1G18680, DEG6, TERT, AT2G41760, AT1G80720, AT3G26920,
AT5G02960, AT5G14440, AT5G35930, AT5G61490, CCR1, AT3G41979, FIP1, AT4G00585, AT3G54360, AT2G42550, GRIK2, AT1G16740, AT3G58450, TEM1, AT2G38100, AT1G19960, PRA1.E, DEG15, AT5G45200, AT5G67430, PHB4, ATPUP13, AT1G20100, AT5G09655, COR27,
AT3G55680, GLT1, APC8, KRP2, LFR
